Gene list: JHOS-3
Species: Homo sapiens
Database: Harmonizome dataset Sanger Dependency Map Cancer Cell Line Proteomics
Description: cell line derived from Ovarian Carcinoma Tumour (Cell Model Passports, SIDM00304)
Link: https://cellmodelpassports.sanger.ac.uk/passports/SIDM00304
Set type: cell line
Association: gene-cell line associations by differential expression of genes across cell lines
Measurement: protein expression by mass spectrometry

Higher abundance (98):
- RBMX (RNA binding motif protein X-linked)
- U2SURP (U2 snRNP associated SURP domain containing)
- CHTOP (chromatin target of PRMT1)
- CHERP (calcium homeostasis endoplasmic reticulum protein)
- L1CAM (L1 cell adhesion molecule)
- PPP2R1B (protein phosphatase 2 scaffold subunit Abeta)
- HNRNPU (heterogeneous nuclear ribonucleoprotein U)
- DHX9 (DExH-box helicase 9)
- LOC105375357
- MECP2 (methyl-CpG binding protein 2)
- EMID1 (EMI domain containing 1)
- THOC6 (THO complex subunit 6)
- CCDC71L (coiled-coil domain containing 71 like)
- LENG1 (leukocyte receptor cluster member 1)
- ALDH7A1 (aldehyde dehydrogenase 7 family member A1)
- RACGAP1 (Rac GTPase activating protein 1)
- ACADS (acyl-CoA dehydrogenase short chain)
- LOC105369971
- PTRH2 (peptidyl-tRNA hydrolase 2)
- NSDHL (NAD(P) dependent 3-beta-hydroxysteroid dehydrogenase NSDHL)
- PAFAH1B1 (platelet activating factor acetylhydrolase 1b regulatory subunit 1)
- PPHLN1 (periphilin 1)
- SURF6 (surfeit 6)
- GOSR2 (golgi SNAP receptor complex member 2)
- HNRNPA3 (heterogeneous nuclear ribonucleoprotein A3)
- MBTD1 (mbt domain containing 1)
- ELAVL1 (ELAV like RNA binding protein 1)
- PBXIP1 (PBX homeobox interacting protein 1)
- GNAS (GNAS complex locus)
- DERL1 (derlin 1)
- SNRPD3 (small nuclear ribonucleoprotein D3 polypeptide)
- FBL (fibrillarin rRNA 2'-O-methyltransferase)
- MTA1 (metastasis associated 1)
- PAG1 (phosphoprotein membrane anchor with glycosphingolipid microdomains 1)
- RBM34 (RNA binding motif protein 34)
- RBM14 (RNA binding motif protein 14)
- YES1 (YES proto-oncogene 1, Src family tyrosine kinase)
- DDX18 (DEAD-box helicase 18)
- DDX27 (DEAD-box helicase 27)
- FUNDC2 (FUN14 domain containing 2)
- COIL (coilin)
- SHMT2 (serine hydroxymethyltransferase 2)
- DDX54 (DEAD-box helicase 54)
- ILF3 (interleukin enhancer binding factor 3)
- RBM25 (RNA binding motif protein 25)
- AARS2 (alanyl-tRNA synthetase 2, mitochondrial)
- HIBCH (3-hydroxyisobutyryl-CoA hydrolase)
- ALDH6A1 (aldehyde dehydrogenase 6 family member A1)
- SMCHD1 (structural maintenance of chromosomes flexible hinge domain containing 1)
- SAFB2 (scaffold attachment factor B2)
- NEDE (nephropathy, progressive, with deafness)
- DNLZ (DNL-type zinc finger)
- C8orf82 (chromosome 8 open reading frame 82)
- PTBP2 (polypyrimidine tract binding protein 2)
- TFB2M (transcription factor B2, mitochondrial)
- PRP4K (pre-mRNA processing factor kinase PRP4K)
- TMEM201 (transmembrane protein 201)
- AAMP (angio associated migratory cell protein)
- FYTTD1 (forty-two-three domain containing 1)
- SYAP1 (synapse associated protein 1)
- PML (PML nuclear body scaffold)
- MCU (mitochondrial calcium uniporter)
- GNB1 (G protein subunit beta 1)
- NOP10 (NOP10 ribonucleoprotein)
- HS1BP3 (HCLS1 binding protein 3)
- VDAC2 (voltage dependent anion channel 2)
- NOP56 (NOP56 ribonucleoprotein)
- HIBADH (3-hydroxyisobutyrate dehydrogenase)
- ANKHD1 (ankyrin repeat and KH domain containing 1)
- MED13 (mediator complex subunit 13)
- ADH5 (alcohol dehydrogenase 5 (class III), chi polypeptide)
- C12orf43 (chromosome 12 open reading frame 43)
- HM13 (histocompatibility minor 13)
- TACO1 (translational activator of cytochrome c oxidase I)
- ZC3H14 (zinc finger CCCH-type containing 14)
- SRSF10 (serine and arginine rich splicing factor 10)
- DKC1 (dyskerin pseudouridine synthase 1)
- RPL7L1 (ribosomal protein L7 like 1)
- MESTP4 (mesoderm specific transcript pseudogene 4)
- DLST (dihydrolipoamide S-succinyltransferase)
- IDH3G (isocitrate dehydrogenase (NAD(+)) 3 non-catalytic subunit gamma)
- PPIG (peptidylprolyl isomerase G)
- AFG3L2 (AFG3 like matrix AAA peptidase subunit 2)
- GAR1 (GAR1 ribonucleoprotein)
- HSCB (HscB mitochondrial iron-sulfur cluster cochaperone)
- NIPSNAP3A (nipsnap homolog 3A)
- CDC123 (cell division cycle 123)
- ACAD9 (acyl-CoA dehydrogenase family member 9)
- NCOA5 (nuclear receptor coactivator 5)
- MLEC (malectin)
- SF3B6 (splicing factor 3b subunit 6)
- SH2D3C (SH2 domain containing 3C)
- NAT10 (N-acetyltransferase 10)
- PRPF40A (pre-mRNA processing factor 40A)
- DNAJC11 (DnaJ heat shock protein family (Hsp40) member C11)
- HNRNPM (heterogeneous nuclear ribonucleoprotein M)
- CDH6 (cadherin 6)
- SRSF9 (serine and arginine rich splicing factor 9)

Lower abundance (97):
ACAP2 ACTR1A APEX1 ARHGDIA ASCC2 ATP6V1A ATP6V1B2 ATXN10 BTF3L4 CDC42BPA CEP350 CHMP1A CHMP4B CNOT1 COA4 COPS3 CSDE1 CTDP1 DNMT3A DR1 DYNLL1 DYNLRB1 EEF1A2 EIF3A EIF3B
EIF3D EIF3E EIF3F EIF3I EIF3J EIF4A1 EIF4B EIF4H EXOC5 FKBP3 FPGS G3BP2 GALM KIF3A KNG1 LDHA LOC105374685 LTA4H MAP1S MAP7D1 MAPRE1 NAA15 NAP1L1 NUBP2 NUCKS1
OSBP PABPC1 PCNP PDLIM2 PEX5 PGAM1 PGM3 POLD2 PPP1R7 PPP3CA PRKRIP1 PTMA RHOQ RPP25L RPS10 RPS11 RPS15 RPS16 RPS17 RPS18 RPS19 RPS2 RPS20 RPS25 RPS3
RPS3A RPSA RTF1 SERBP1 SNX1 SNX27 SPATS2L STRAP TACC3 TALDO1 TDRD5 TOMM34 TPI1 TPRKB UBAP2L UBE2Z USO1 VIP VPS29 YWHAE YWHAH ZC3H15
